Set: PROPYLTHIOURACIL
Species: Homo sapiens
Database: Harmonizome dataset DGIdb Drug Targets 2026
Link: https://dgidb.org/results?searchType=drug&searchTerms=PROPYLTHIOURACIL
Set type: drug
Association: protein-drug associations by data aggregation and curation
Measurement: association by data aggregation

Genes (20):
- DIO1 (iodothyronine deiodinase 1)
- TPO (thyroid peroxidase)
- KLRC4 (killer cell lectin like receptor C4)
- NOX3 (NADPH oxidase 3)
- PRKAB1 (protein kinase AMP-activated non-catalytic subunit beta 1)
- TAS2R38 (taste 2 receptor member 38)
- MYO9B (myosin IXB)
- GJA1 (gap junction protein alpha 1)
- LEP (leptin)
- MPO (myeloperoxidase)
- IL2RA (interleukin 2 receptor subunit alpha)
- HLA-DRB1 (major histocompatibility complex, class II, DR beta 1)
- PRL (prolactin)
- TNF (tumor necrosis factor)
- BDNF (brain derived neurotrophic factor)
- CYP2C9 (cytochrome P450 family 2 subfamily C member 9)
- TP53 (tumor protein p53)
- CYP2C19 (cytochrome P450 family 2 subfamily C member 19)
- CYP1A2 (cytochrome P450 family 1 subfamily A member 2)
- CYP2D6 (cytochrome P450 family 2 subfamily D member 6 (gene/pseudogene))
